Gene list: mmp10
Species: Homo sapiens
Database: Harmonizome dataset GeneRIF Biological Term Annotations
Description: matrix metallopeptidase 10. Proteins of the matrix metalloproteinase (MMP) family are involved in the breakdown of extracellular matrix in normal physiological processes, such as embryonic development, reproduction, and tissue remodeling, as well as in disease processes, such as arthritis and metastasis. Most MMP's are secreted as inactive proproteins which are activated when cleaved by extracellular proteinases. The enzyme encoded by this gene degrades proteoglycans and fibronectin. The gene is part of a cluster of MMP genes which localize to chromosome 11q22.3. [provided by RefSeq, Jul 2008] (NCBI Entrez Gene Database, 4319)
Set type: biological term
Association: gene-biological term associations from literature-supported statements describing functions of genes
Measurement: association by literature curation

Genes (26):
- NPS (neuropeptide S)
- TNF (tumor necrosis factor)
- TIMP4 (TIMP metallopeptidase inhibitor 4)
- MEF2A (myocyte enhancer factor 2A)
- MMP3 (matrix metallopeptidase 3)
- TAC1 (tachykinin precursor 1)
- NCOA3 (nuclear receptor coactivator 3)
- MMP10 (matrix metallopeptidase 10)
- NPSR1 (neuropeptide S receptor 1)
- MMP1 (matrix metallopeptidase 1)
- YY1 (YY1 transcription factor)
- CD40LG (CD40 ligand)
- MMP2 (matrix metallopeptidase 2)
- TIMP2 (TIMP metallopeptidase inhibitor 2)
- IL1B (interleukin 1 beta)
- BMP2 (bone morphogenetic protein 2)
- HDAC7 (histone deacetylase 7)
- PRKCI (protein kinase C iota)
- MMP9 (matrix metallopeptidase 9)
- CCN6 (cellular communication network factor 6)
- MMP7 (matrix metallopeptidase 7)
- HDAC2 (histone deacetylase 2)
- NGF (nerve growth factor)
- F2 (coagulation factor II, thrombin)
- TIMP1 (TIMP metallopeptidase inhibitor 1)
- TGFB3 (transforming growth factor beta 3)
